Organism: Homo sapiens
Source: DSigDB
Evidence: approved drug, PubChem bioassay activity

Targets (4):
- AR (androgen receptor): Potency 10.5909 uM; Ratio Potency (uM) 23.9145 uM
- ADRA1B (adrenoceptor alpha 1B)
- ADRA1D (adrenoceptor alpha 1D)
- ADRA1A (adrenoceptor alpha 1A)

Compound: TAMSULOSIN HYDROCHLORIDE
